Disease: Branchio-Oto-Renal Syndrome
Species: Homo sapiens
Database: DisGeNET, curated associations
UMLS: C0265234
Class: Disease or Syndrome

Associated genes (4):
- SIX1 (SIX homeobox 1): score 0.90; CLINGEN, CTD, GENOMICS_ENGLAND; 11 papers
- EYA1 (EYA transcriptional coactivator and phosphatase 1): score 0.80; CLINGEN, CTD; 7 papers
- SIX5 (SIX homeobox 5): score 0.53; CLINGEN, CTD; 6 papers
- TFAP2A (transcription factor AP-2 alpha): score 0.30; CTD; 1 papers
